GO term: termination of RNA polymerase III transcription
Species: Bos taurus
Database: Gene Ontology annotations
Description: A transcription termination process that completes the production of a primary RNA polymerase II transcript. RNA polymerase III has an intrinsic ability to terminate transcription upon incorporation of at least 4 contiguous U residues.
Identifier: GO:0006386
Synonyms: RNA polymerase III transcription termination; transcription termination from Pol III promoter; transcription termination from RNA polymerase III promoter
Parent terms: is a DNA-templated transcription termination; part of transcription by RNA polymerase III
Aspect: biological process
Evidence codes: IBA biological aspect of ancestor; IEA electronic annotation

Genes annotated directly (1):
- POLR3K (RNA polymerase III subunit K): involved in, IBA; IEA

Genes annotated directly: involved in, IEA (10):
POLR1C, POLR2E, POLR2H, POLR2K, POLR2L, POLR3B, POLR3C, POLR3D, POLR3E, POLR3F
